ZNF749 (Homo sapiens): relations recorded in curated interaction databases

ZNF749 interacts with AGR2 (BioGRID) [PMID 30575818]; ARHGAP24 (BioGRID) [PMID 36168627]; LTBP2 (BioGRID) [PMID 33961781]; PRKAR1B (BioGRID) [PMID 33961781].